GO term: microtubule cytoskeleton
Species: Dictyostelium discoideum
Database: Gene Ontology annotations
Description: The part of the cytoskeleton (the internal framework of a cell) composed of microtubules and associated proteins.
Identifier: GO:0015630
Parent terms: is a cytoskeleton
Child terms with annotated genes: microtubule organizing center (96); spindle (48); microtubule (43); microtubule associated complex (26)
Aspect: cellular component
Evidence codes: IBA biological aspect of ancestor; IDA direct assay; IEA electronic annotation

Genes annotated directly (1):
- lis1 (WD40 repeat-containing protein): located in, IDA PMID:15800059; IEA

Genes annotated directly: located in, IEA (7):
- DDB_G0280249 (hypothetical protein)
- DDB_G0284219 (hypothetical protein)
- DDB_G0292354 (TTBK family protein kinase)
- dlcB (cytoplasmic dynein light chain)
- kif6 (SAM domain-containing protein)
- tubB (beta tubulin)
- tubC (gamma tubulin)

Genes annotated directly: is active in, IBA (4):
arl2 DDB_G0281541 DDB_G0289701 tbcA

Further genes annotated to more specific terms (133):
- ngap (C2 domain-containing protein)
- DDB_G0277133 (SNF7 family protein)
- DDB_G0288241 (hypothetical protein)
- spc97 (spindle pole body component 97)
- abpD (actin binding protein D)
- arpA (actin related protein 1)
- DDB_G0286065 (hypothetical protein)
- myoC (class I myosin)
- dhcA (cytoplasmic dynein heavy chain)
- DDB_G0292142 (centrosomal protein 39 kDa)
- ctxA (actin binding protein)
- cdk5 (CDK family protein kinase)
- bub2 (RabGAP/TBC domain-containing protein)
- hspE-2 (heat shock cognate protein Hsc70-2)
- tacc1 (transforming acidic coiled-coil-containing protein)
- DDB_G0267918 (hypothetical protein)
- DDB_G0281889 (hypothetical protein)
- DDB_G0285313 (hypothetical protein)
- cycB (G2/M-specific cyclinB)
- dynA (dynactin 150 kDa subunit)
- kif4 (kinesin family member 4)
- dlcC (cytoplasmic dynein light chain)
- ndrC (NDR family protein kinase)
- kif3 (kinesin family member 3)
- aarA (hypothetical protein)
- cenB (hypothetical protein)
- DDB_G0293544 (centrosomal protein 248 kDa)
- aurK (Aurora family protein kinase)
- cenA (hypothetical protein)
- exoc4 (exocyst complex subunit 4)
- numA (calmodulin-binding protein)
- kif10 (kinesin family member 10)
- DDB_G0293498 (UBX domain-containing protein)
- DDB_G0283111 (centrosomal protein 75 kDa)
- DDB_G0290325 (hypothetical protein)
- dync1li1 (dynein light intermediate chain)
- kif7 (kinesin family member 7)
- DDB_G0281111 (hypothetical protein)
- DDB_G0275495 (centrosomal protein 91 kDa)
- cak1-1 (casein kinase I)
- dynC (hypothetical protein)
- myoD (class I myosin)
- nup93 (nucleoporin 93)
- kif1 (kinesin family member 1)
- DDB_G0285287 (hypothetical protein)
- DDB_G0286713 (hypothetical protein)
- ranA (GTP-binding nuclear protein Ran)
- pkaC (PKA family protein kinase)
- pkaR (protein kinase A regulatory subunit)
- dicA (cytoplasmic dynein intermediate chain)
- eif3d (eIF-3 zeta)
- ndrA (NDR family protein kinase)
- gpbB (hypothetical protein)
- DDB_G0270150 (centrosomal protein 103 kDa)
- ftcd (hypothetical protein)
- dlpB (dynamin like protein)
- scy1 (N-terminal kinase-like protein)
- DDB_G0276689 (hypothetical protein)
- DDB_G0272620 (hypothetical protein)
- kif13 (kinesin family member 13)
- hook (hook family protein)
- sbds (Shwachman-Bodian-Diamond syndrome protein)
- kif9 (kinesin family member 9)
- dynD (dynactin 62 kDa subunit)
- xrcc2 (AAA ATPase domain-containing protein)
- DDB_G0277115 (doublecortin domain-containing protein)
- dlcA (Tctex-1 family protein)
- DDB_G0293032 (hypothetical protein)
- eb1 (microtubule-associated protein EB1)
- cak1-2 (casein kinase I)
- DDB_G0289161 (hypothetical protein)
- spc98 (spindle pole body component 98)
- dynF (dynactin subunit p27)
- DDB_G0287165 (AAA ATPase domain-containing protein)
- spg1 (small GTPase)
- DDB_G0274013 (hypothetical protein)
- DDB_G0278793 (hypothetical protein)
- kif11 (kinesin family member 11)
- DDB_G0277799 (hypothetical protein)
- DDB_G0269404 (hypothetical protein)
- DDB_G0278809 (centrosomal protein 148 kDa)
- bloc1s2 (biogenesis of lysosome-related organelles complex-1, subunit 2)
- mtaA (XMAP215 family protein)
- DDB_G0277077 (UvrB/UvrC domain-containing protein)
- sun1 (SUN domain-containing protein 1)
- orcB (origin recognition complex subunit 2)
- zizA (DOCK family protein)
- fttB (hypothetical protein)
- dlpA (dynamin like protein)
- ponA (actin binding protein)
- tubA (alpha tubulin)
- kif2 (kinesin family member 2)
- tsuA (ULK family protein kinase)
- DDB_G0278845 (NDR family protein kinase)
- hspE-1 (heat shock cognate protein Hsc70-2)
- pppA (protein phosphatase 2A scaffold subunit)
- dlpC (dynamin like protein)
- svkA (STE20 family protein kinase)
- DDB_G0279649 (Arf GTPase activating protein)
- corA (WD-40 repeat-containing protein)
- dymB (dynamin B)
- ndrD (NDR family protein kinase)
- kif8 (WD40 repeat-containing protein)
- mad1 (mitotic spindle assembly checkpoint protein 1)
- dymA (dynamin like protein)
- dynB (dynactin 50 kDa subunit)
- gskA (GSK family protein kinase)
- DDB_G0282851 (hypothetical protein)
- DDB_G0278903 (hypothetical protein)
- icpA (inner centromere protein, ARK binding region family protein)
- DDB_G0276805 (hypothetical protein)
- mps1 (TTK family protein kinase)
- phr2AB (protein phosphatase 2A B55 regulatory subunit)
- nek2 (NEK family protein kinase)
- H3v1 (histone H3 domain-containing protein)
- DDB_G0275861 (hypothetical protein)
- kif12 (kinesin family member 12)
- fam96B (DUF59 family protein)
- DDB_G0276109 (hypothetical protein)
- DDB_G0280205 (hypothetical protein)
- clasp (CLIP-associating protein)
- DDB_G0295733 (thioesterase superfamily protein)
- nudE (Lis-interacting protein)
- atg9 (autophagy protein 9)
- psaA (puromycin-sensitive aminopeptidase-like protein)
- DDB_G0282485 (centrosomal protein 44 kDa)
- sepA (armadillo repeat-containing protein)
- tbcB (tubulin folding cofactor B)
- dynE (dynactin 25 kDa subunit)
- plk (polo family protein kinase)
- DDB_G0290509 (centrosomal protein 55 kDa)
- arpH (actin related protein 10)
- uae1 (ubiquitin activating enzyme E1)
